oligodendrocyte cell fate specification
Gallus gallus, Gene Ontology annotations

The process in which a cell becomes capable of differentiating autonomously into an oligodendrocyte in an environment that is neutral with respect to the developmental pathway. Upon specification, the cell fate can be reversed.

Identifier: GO:0021778
Parent terms: is a glial cell fate specification; part of oligodendrocyte cell fate commitment
Aspect: biological process
Evidence codes: IEA electronic annotation

Genes annotated directly (1):
- OLIG2 (oligodendrocyte lineage transcription factor 2): involved in, IEA
